Gene set: regulation of ossification (GO:0030278)
Species: Danio rerio
Database: FishEnrichr library GO Biological Process 2018
Set type: genes annotated to a Gene Ontology biological process

Genes (12):
- col1a1a (collagen, type I, alpha 1a)
- enpp1 (ectonucleotide pyrophosphatase/phosphodiesterase 1)
- gba1 (glucosylceramidase beta 1)
- ankhb (ANKH inorganic pyrophosphate transport regulator b)
- twist1b (twist family bHLH transcription factor 1b)
- bmp2k (BMP2 inducible kinase)
- tgfb3 (transforming growth factor, beta 3)
- fgf23 (fibroblast growth factor 23)
- abcc6a (ATP binding cassette subfamily C member 6a)
- galnt2 (UDP-N-acetyl-alpha-D-galactosamine:polypeptide N-acetylgalactosaminyltransferase 2)
- mef2ca (myocyte enhancer factor 2ca)
- cyp26b1 (cytochrome P450 family 26 subfamily B member 1)
